Term: combined oxidative phosphorylation deficiency
Species: Homo sapiens
Database: DISEASES (Jensen lab), knowledge channel; confidence from 1 to 5
Description: A mitochondrial metabolism disease that is characterized by growth retardation, microcephaly, hypertonia, encephalopathy, cardiomyopathy and liver dysfunction.
Identifier: DOID:0060286
Parent terms: is a mitochondrial metabolism disease
Child terms with annotated genes: combined oxidative phosphorylation deficiency 1 (1); combined oxidative phosphorylation deficiency 12 (1)

Genes annotated directly (2):
- EARS2 (glutamyl-tRNA synthetase 2, mitochondrial): confidence 5, MedlinePlus
- GFM1 (G elongation factor mitochondrial 1): confidence 5, MedlinePlus
